# Acetazolamide-responsive myotonia ORPHA:99736

Organism: Homo sapiens
Source: Enrichr library Orphanet Augmented 2021
Set type: genes associated with a disease
Resource: http://www.orphadata.org/

Genes (101):
ACTA1, ACTN3, ALPK3, AMPD1, AOC3, ART1, ART5, ASB10, ASB12, ATP2A1, BCL6B, C10orf71, CA3, CACNA1S, CASQ1, CAV3, CCM2L, CECR2, CHRND, CKM, CLCN1, COQ8A, COX6A2, DES, DHRS7C,
DUSP13B, DUSP29, ENO3, FBN3, FGF6, FLT4, HJV, HMCN2, HRC, HSPA12B, ITGA7, KBTBD13, KLHL40, LEFTY2, LMOD2, LRRC14B, LRRC30, MROH5, MUSTN1, MYBPC2, MYF5, MYF6, MYH1, MYH2, MYH6,
MYH8, MYL1, MYL11, MYL2, MYL3, MYO18B, MYOD1, MYOZ1, MYOZ3, NMRK2, OBSCN, PFKFB1, PGAM2, PITX3, PLIN4, PNMT, PPDPFL, PPP1R1A, PPP1R3A, PRSS42P, PRSS44P, PRSS45P, PRSS46P, PRSS50, PTP4A3,
PYGM, RPL7P3, RYR1, SCN4A, SEMA3G, SEMA6C, SGCA, SLC2A4, SLC7A3, SLN, SMTNL2, SMYD1, SRL, STYXL2, TCAP, TCF15, TNMD, TNNC1, TNNC2, TNNT3, TRARG1, TRDN, TRIM54, UNC45B, VGLL2,
XIRP2
